# CCR4 chemokine receptor binding

Organism: Mus musculus
Source: Gene Ontology annotations
Aspect: molecular function
Evidence codes: ISO sequence orthology

Binding to a CCR4 chemokine receptor.

Genes annotated directly (1):
- Ccl17 (C-C motif chemokine ligand 17): enables, ISO

Identifier: GO:0031729
Parent terms: is a CCR chemokine receptor binding
